Organism: Homo sapiens
Source: miEAA, miRPathDB GO Biological process mature

microRNAs (1):
- hsa-miR-490-5p

microRNA set: synapse pruning
